Organism: Rattus norvegicus
Source: Gene Ontology annotations
Aspect: biological process
Evidence codes: IDA direct assay

Genes annotated directly (1):
- Slc18a2 (solute carrier family 18 member A2): involved in, IDA PMID:16301178

GO term: somato-dendritic dopamine secretion
The regulated release of dopamine from the somatodendritic compartment (cell body or dendrites) of a neuron.
Identifier: GO:0099123
Synonyms: somatodendritic dopamine release; STD DA release; STD dopamine release
Parent terms: is a dopamine secretion; is a establishment of localization in cell
